Organism: Caenorhabditis elegans
Source: Gene Ontology annotations
Aspect: biological process
Evidence codes: IBA biological aspect of ancestor

Genes annotated directly (3):
- cpb-1 (Cytoplasmic polyadenylation element-binding protein 1): involved in, IBA
- cpb-2 (Cytoplasmic polyadenylation element-binding protein 2): involved in, IBA
- cpb-3 (Cytoplasmic polyadenylation element-binding protein 3): involved in, IBA

Further genes annotated to more specific terms (2):
- dap-1 (mammalian cell Death Associated Protein related)
- F54B8.4 (Small, acid-soluble spore protein gamma-type)

GO term: negative regulation of cytoplasmic translation
Any process that stops, prevents or reduces the frequency, rate or extent of cytoplasmic translation.
Identifier: GO:2000766
Parent terms: is a negative regulation of translation; is a regulation of cytoplasmic translation
Regulates: negatively regulates cytoplasmic translation
Child terms with annotated genes: cytosolic ribosome hibernation (2)
